Borderline ovarian tumour
Homo sapiens, Enrichr library DisGeNET

Set type: genes associated with a disease
Resource: https://www.disgenet.org

Genes (18):
LGMN, BRCA2, NCOA3, ARHGAP24, SPP1, AGR3, TP73, CHI3L1, CDKN2A, ERBB2, BRCA1, AR, DNMT1, TP53, KRAS, FRA7G, BECN1, BCL2
